Type 2 diabetes with ophthalmic manifestations
Homo sapiens, Enrichr library PheWeb 2019

Set type: genes mapped to variants associated with a trait
Resource: http://pheweb.sph.umich.edu/

Genes (33):
COL22A1 PP13004 TAP2 SQOR CMYA5 ADAMTS17 SLC49A4 NRXN1 GAS7 POU1F1 PTPRD TOMM20 HLA-DRB1 ST3GAL1 DYRK1A DAB1 ZNF507 CWC22 STIM2 TBC1D13 MARCHF6 CGN KLHL1 ENTHD1 PSAP
EEPD1 CYB5R1 ENSG00000250264 LRRC8D HLA-DQB1 HLA-DQA1 SUCO WDR11
